Structure: ABplapappppp
Species: Caenorhabditis elegans
Database: Alliance of Genome Resources curated wild-type expression
Description: embryonic cell
Identifier: WBbt:0006615
Parent terms: is a apoptotic cell; is a embryonic cell

Genes expressed here (3):
- ten-1 (EGF-like domain-containing protein;Teneurin-1;Tox-GHH domain-containing protein): (Nematoda Life Stage, in situ reporter) PMID:15936327
- egl-18 (Putative transcription factor egl-18): (Nematoda Life Stage, in situ reporter) PMID:11532911
- elt-6 (Transcription factor elt-6): (Nematoda Life Stage, in situ reporter) PMID:11532911
